Gene set: regulation of immune response (GO:0050776)
Species: Drosophila melanogaster
Database: FlyEnrichr library GO Biological Process 2018
Set type: genes annotated to a Gene Ontology biological process

Genes (22):
- GNBP2 (Gram-negative bacteria binding protein 2)
- pirk (poor Imd response upon knock-in)
- sima (similar)
- puc (puckered)
- akirin (akirin)
- IKKbeta (I-kappaB kinase beta)
- LRR (Leucine-rich repeat)
- RYBP (Ring and YY1 Binding Protein)
- PGRP-LC (Peptidoglycan recognition protein LC)
- GNBP3 (Gram-negative bacteria binding protein 3)
- p38b (p38b MAP kinase)
- CanA1 (Calcineurin A1)
- Charon (charon)
- brm (brahma)
- Lam (Lamin)
- l(2)34Fc (lethal (2) 34Fc)
- GNBP1 (Gram-negative bacteria binding protein 1)
- chico (chico)
- Rel (Relish)
- CYLD (Cylindromatosis)
- Deaf1 (Deformed epidermal autoregulatory factor-1)
- mor (moira)
